Organism: Caenorhabditis elegans
Source: WormEnrichr library GO Biological Process AutoRIF Predicted zscore
Set type: genes predicted for the term from their co-expression with genes already linked to it

Genes (200):
aat-5, abts-3, acy-2, aex-3, amt-3, apt-9, arcp-1, atln-2, avr-14, B0198.3, bbs-8, bug-1, C03H5.6, C29H12.6, cab-1, cah-2, camt-1, ccb-1, cdka-1, cest-19, cfi-1, cha-1, che-12, che-3, che-7,
cka-2, ckr-2, cla-1, clh-2, clip-1, cmk-1, cpna-5, ctbp-1, daf-19, daf-4, daf-5, dgk-1, dgk-3, dgk-5, DH11.5, dkf-2, dmsr-1, dmsr-8, dop-2, dop-5, dyc-1, dyn-1, egl-2, exc-7, exp-2,
F10E7.9, F20D6.8, F21C10.3, F21D12.3, F28C1.3, F28E10.1, F31E3.2, F32B5.7, F53C3.5, F54E4.3, F54G2.1, F57C7.4, fmil-1, frm-3, frm-8, gar-2, gbb-1, gbb-2, gfrl-1, glb-24, glc-3, glr-5, gpa-7, gpcp-1, gpr-158,
grk-1, H01G02.3, H10D18.1, H10E21.5, hda-4, hif-1, ida-1, ilcr-1, inpp-1, inx-1, jip-1, jnk-1, K02A6.3, K05F1.6, K09F5.6, kcnl-1, kcnl-3, kin-29, lad-2, lev-10, lgc-39, lgc-56, lin-14, lin-59, lite-1,
M02E1.1, M03C11.1, madd-4, mapk-15, marc-5, max-1, mfsd-6, mgl-3, miz-1, mpz-1, nca-2, ncx-4, nep-11, nep-26, nhr-1, nlr-1, npr-2, nrsn-1, nrx-1, nssp-70, olrn-1, pac-1, pde-1, pde-3, pde-4,
pdfr-1, pef-1, pghm-1, pitp-1, pkc-1, plc-1, pll-1, plx-2, prhg-1, ptl-1, ptp-1, ptp-3, qui-1, R04E5.8, rbf-1, rga-6, rgs-1, rgs-6, rimb-1, sad-1, sbt-1, seb-3, shk-1, shl-1, shw-1,
sipa-1, slo-1, sma-9, snt-4, sol-1, syd-1, T12A7.2, T13H5.1, T28B11.1, T28D6.5, tag-180, tbc-16, tbc-8, tom-1, tpa-1, trk-1, trp-2, twk-17, twk-2, tyra-3, unc-1, unc-10, unc-103, unc-104, unc-13,
unc-14, unc-16, unc-18, unc-2, unc-26, unc-36, unc-41, unc-53, unc-7, unc-73, unc-77, unc-79, unc-80, unc-86, unc-9, W03G11.4, Y43F8C.3, Y54G2A.26, Y73F8A.5, Y97E10AR.1, Y9C2UA.1, ZC581.9, zfh-2, zfp-1, ZK287.1

Gene list: negative regulation of translation (GO:0017148)
